Organism: Homo sapiens
Source: ChEA3 tissue library, other lower GI
Content: genes co-expressed with the factor in samples of this tissue

Co-expressed genes (300):
CDH5, C1QTNF3, HDC, CTSG, AC255361.1, DPT, EGR2, RTL3, CMA1, AC234582.2, TPSAB1, KLF2, ADAMTS14, CPA3, ITPKB, MAS1L, PECAM1, IQCJ-SCHIP1, TDRD10, C7, POSTN, NFATC1, ASPN, CD34, AOC3,
EBF2, ITIH5, TSPAN18, KCNA1, MCAM, HOXC8, BOC, PTGIS, IL4R, CCN1, PDLIM3, HES4, CLEC14A, CSF1, HMCN2, AQP1, FGF16, GAS7, RP11-761N21.2, DPYSL3, GPR17, DCLK1, COL5A3, RNF122, CNGA3,
ITGA7, C11orf96, NTM, PLXNB3, EGR3, PLEKHG4, LYVE1, NR4A1, PLN, PDE1B, HOXC6, HAS1, CXCL2, STAB1, SMYD1, ACKR3, APLNR, SCARF1, CD209, TSPAN2, LILRB5, RTP5, HSPB8, LMNA, TNN,
GATA1, TINAGL1, MN1, RALGDS, NGFR, MMP23A, RP11-96J15.1, SFRP2, PCP4L1, SOCS3, EHBP1L1, ICAM1, GALR2, MMP23B, CDON, TPSB2, S1PR1, SHANK3, MAP3K14, SIGLEC1, GEM, NR4A3, LOXHD1, SLC8A2, PDGFB,
LDHAP4, GIMAP1-GIMAP5, CHRM2, WNT9A, ESAM, CPXM2, MFAP5, NTSR1, PPIAP9, ASB2, TRIB1, EGR1, TNXB, TAGLN, PRIMA1, DUSP26, ADCYAP1, CCN2, RCAN1, JUNB, DUSP1, MYH11, KCNQ4, DMRTC2, PGM5,
CSF1R, CEBPD, BHLHE40, NFKBIA, CAMK1D, ATF3, MMRN2, APLN, PLIN4, FGD2, FLT4, KANK3, BEND2, SYNPO, RP11-438L7.3, DES, HLA-DRB2, CCDC80, NRN1, SVIL, SLIT2, TNFAIP6, FOSB, TPPP, NRROS,
RSPO3, SACK1D, CSRP1, FIBIN, LRRN1, HMX1, SOX10, CRY2, CSRNP1, TUBB2A, KDM6B, VEGFD, EMP1, CHIT1, PLCB2, HBEGF, SORBS1, CD93, COLEC12, BCL6B, OR2B11, CHI3L1, MAFK, NFKBID, PKD1P1,
DLL4, TPM1, SPEG, TCEAL6, VASP, PI16, COL16A1, RP4-641G12.4, DUSP3, GALNT16, NRP2, CH507-42P11.8, MEOX2, IRF2BPL, MAFF, ACACB, ACTG2, JUND, RANP1, CCDC69, MAS1LP1, RGS5, MSRB3, IGSF9B, FHL1,
TNFAIP3, HSPB1P1, MIA-RAB4B, MIDN, GUCY1B1, PPP1R12B, CNN1, RBPMS2, POPDC2, DAAM2, PDZRN4, MIB2, AC096582.9, ACTA2, IRF1, CAVIN1, GALR3, COL6A2, TBC1D1, CA15P2, RPL6P5, CHRDL2, DUSP8, NSG2, ELN,
PIEZO1, TIE1, POU4F3, AC008132.14, ZFP36, IL10RA, RP11-813P10.2, DOC2B, SIRPA, RP11-14C10.2, RP11-641D5.1, RP1-47A17.1, SELP, SMPX, COL8A2, KRT18P52, TPSD1, JCAD, RP11-958N24.1, CTD-2008P7.5, FHL5, EIF3IP1, CCL2, DMPK, TGFBR2,
FTH1P20, PALM2AKAP2, RCAN2, COL18A1, NLGN4Y, TNK2, A2M, FZD7, COL6A6, NEURL1B, RNF112, HSPG2, NOD1, KLF6, TIPE3, CASQ2, C3orf36, ARHGAP4, RAPGEF1, ESYT2, GPR88, MAPK4, RP11-712B9.5, SH2B3, PER1,
NKX2-3, KCNN3, PKD1P6, FTH1P15, SUMO2P10, TBC1D3K, CCL11, DNAJB5, LAPTM5, MICAL3, PIM1, DCANP1, MLXIP, NCS1, TNFAIP2, SLC29A1, FRZB, TUBA1A, MROH7-TTC4, TRBV28, PLP1, NFKBIZ, RPL36AP51, PPP1R15A, PPP1R16B

Transcription factor: MEOX1 (mesenchyme homeobox 1)
